# intramolecular transferase activity

Organism: Macaca mulatta
Source: Gene Ontology annotations
Aspect: molecular function
Evidence codes: IEA electronic annotation

Catalysis of the transfer of a functional group from one position to another within a single molecule.

Genes annotated directly (2):
- LSS (lanosterol synthase): enables, IEA
- MMUT (methylmalonyl-CoA mutase): enables, IEA

Further genes annotated to more specific terms (26):
- ALOXE3 (arachidonate lipoxygenase 3)
- BPGM (bisphosphoglycerate mutase)
- DKC1 (dyskerin pseudouridine synthase 1)
- LOC696959 (phosphoglycerate mutase 1)
- LOC714548 (phosphoglycerate mutase 1-like)
- PGAM1 (phosphoglycerate mutase 1)
- PGAM2 (phosphoglycerate mutase 2)
- PGM1 (phosphoglucomutase 1)
- PGM2 (phosphoglucomutase 2)
- PGM2L1 (phosphoglucomutase 2 like 1)
- PGM3 (phosphoglucomutase 3)
- PGM5 (phosphoglucomutase 5)
- PMM1 (phosphomannomutase 1)
- PMM2 (phosphomannomutase 2)
- PUS1 (pseudouridine synthase 1)
- PUS10 (pseudouridine synthase 10)
- PUS3 (pseudouridine synthase 3)
- PUS7 (pseudouridine synthase 7)
- PUS7L (pseudouridine synthase 7 like)
- PUSL1 (pseudouridine synthase like 1)
- RPUSD1 (RNA pseudouridine synthase domain containing 1)
- RPUSD2 (RNA pseudouridine synthase domain containing 2)
- RPUSD3 (RNA pseudouridine synthase D3)
- RPUSD4 (RNA pseudouridine synthase D4)
- TRUB1 (TruB pseudouridine synthase family member 1)
- TRUB2 (TruB pseudouridine synthase family member 2)

Identifier: GO:0016866
Synonyms: mutase activity
Parent terms: is a isomerase activity
Child terms with annotated genes: methylmalonyl-CoA mutase activity (1); pseudouridine synthase activity (13); intramolecular phosphotransferase activity (12); oxidosqualene cyclase activity (1); intramolecular hydroxytransferase activity (1)
